RNA processing (GO:0006396)
Caenorhabditis elegans, WormEnrichr library GO Biological Process 2018

Set type: genes annotated to a Gene Ontology biological process

Genes (26):
- adr-2 (Double-stranded RNA-specific adenosine deaminase adr-2)
- cfim-1 (Cleavage and polyadenylation specificity factor subunit 5)
- crn-5 (Exosome complex component RRP46 homolog)
- crn-3 (Exosome complex component 10 homolog)
- tsen-54 (tRNA-splicing endonuclease subunit Sen54 N-terminal domain-containing protein)
- dcr-1 (Death-promoting deoxyribonuclease)
- clpf-1 (Clp1 C-terminal domain-containing protein;Protein clpf-1)
- drsh-1 (Ribonuclease 3)
- spt-4 (Transcription elongation factor SPT4)
- lsm-7 (U6 snRNA-associated Sm-like protein LSm7)
- rsp-1 (putative splicing factor, arginine/serine-rich 1)
- rnp-5 (RRM domain-containing protein)
- rsp-6 (putative splicing factor, arginine/serine-rich 6)
- tsen-2 (tRNA-intron lyase)
- mag-1 (Protein mago nashi homolog)
- rsp-3 (putative splicing factor, arginine/serine-rich 3)
- smu-1 (Smu-1 suppressor of mec-8 and unc-52 protein)
- rsp-5 (putative splicing factor, arginine/serine-rich 5)
- suf-1 (Suppressor of forked domain-containing protein)
- pnpt-1 (polyribonucleotide nucleotidyltransferase)
- sluh-7 (Pre-mRNA-splicing factor SLU7)
- rsp-2 (putative splicing factor, arginine/serine-rich 2)
- spt-5 (Transcription elongation factor SPT5)
- snr-7 (putative small nuclear ribonucleoprotein G)
- tsen-34 (tRNA-intron lyase;tRNA_int_endo domain-containing protein)
- R05D3.8 (Putative RNA-binding protein R05D3.8)
